Organism: Xenopus tropicalis
Source: Alliance of Genome Resources disease annotations
Evidence codes: IEA electronic annotation

Associated genes (1):
- tbc1d24 (TBC1 domain family member 24): implicated via orthology, IEA based on TBC1D24 (Hsa), Tbc1d24 (Mmu)

Disease: autosomal recessive nonsyndromic deafness 86
An autosomal recessive nonsyndromic deafness that has material basis in mutation in the TBC1D24 gene on chromosome 16p13.
Identifier: DOID:0110532
Synonyms: autosomal recessive deafness 86; AUTOSOMAL RECESSIVE NONSYNDROMIC HEARING LOSS 86; DFNB86
Parent terms: is a autosomal recessive nonsyndromic deafness
